# Conversion from APC/C:Cdc20 to APC/C:Cdh1 in late anaphase

Organism: Homo sapiens
Source: miEAA, miRPathDB Reactome mature

microRNAs (3):
hsa-miR-3126-3p, hsa-miR-34a-5p, hsa-miR-215-5p
